Factor: ZNF619 (zinc finger protein 619)
Species: Homo sapiens
Database: ChIP-Atlas target genes
Method: ChIP-seq peaks within 1 kb of the transcription start site, averaged over public experiments; at most 1,000 genes are listed

Genes ranked by mean peak score (1000):
NPAS4, IQSEC3, MTRNR2L2, XKR7, MTRNR2L8, INSM2, ABCC6, MED23, RAB37, SCFD1, HTR5A, VTA1, NMBR, POLR3E, PEX3, ADAT2, RABGGTA, FITM2, RANBP3, MOB4, STX16, H4C12, DCP1A, DTD2, NUF2,
DHRS4L2, RWDD1, LRRC59, HEATR5A, RAB5IF, FAM227B, DTWD1, KATNA1, CPLX2, MRPL44, HEMK2, SLC25A21, WDR36, NOL7, NBPF1, DYNLT2, ERMARD, USPL1, HMGB1, MTERF1, DDX1, CHGB, PMS2, DDX18, AIMP2,
SNRPB2, IPO4, NHLRC1, RTF2, NOL11, LDAH, GEMIN2, BARHL1, METTL9, ZNF337, RPS7, MIPOL1, MFF, H4C11, SF3A3, GTF3C3, LEMD3, CRLS1, ZC3H6, MARCHF7, EFTUD2, DNAAF19, WTAP, SOD2, RBM45,
NME1-NME2, NME1, MFAP3, FAM114A2, AAR2, NRL, G2E3, DCAF11, POLR2J3, RBM28, NUS1, CNEP1R1, RBBP9, MRPL3, SLC44A1, PTPN4, SEC23A, HDAC4, CRNKL1, CFAP61, ARL6IP1, GOSR2, PPARD, INTS12, GSTCD,
DEF6, PHF1, IRF9, CDK5RAP1, EIF4A3, GMNN, GCFC2, BRMS1L, LUC7L, TMEM230, PIGU, MMADHC, GMCL1, LHFPL5, FAM149B1, ECD, CFL2, PSMD3, PDRG1, PARL, MTIF2, SDR39U1, CRB1, MRPS18C, KANSL3,
HELQ, CCNC, SPAG16, SNRPB, MTF2, ZFP1, ZNF292, PIGF, DNAJC10, CRIPT, TSN, PCNA, CMTR2, IFT38, PRMT5, PALB2, DCTN5, COMMD2, GTF2H2C_2, UCHL3, TCFL5, COMMD6, CASC3, CDIP1, RLF,
PET117, KAT14, UBFD1, EARS2, MRPL21, IGHMBP2, UGGT1, STK4, C14orf119, ACIN1, PSMF1, NDUFAF5, ESF1, SRP54, SMIM26, SLC7A6OS, PRMT7, CSTF1, AURKA, SF3B6, RSPH3, NDUFAB1, FAM228B, PHF3, POLR2C,
ZNF23, GTF2H3, EIF2B1, ZNF286A, ZCCHC4, RPL31, AATF, THOC3, EIF3C, ZNF843, RPP21, FAN1, TIGD1, PIKFYVE, GOPC, EIF4E2, WFDC3, FAM177A1, DNTTIP1, YAE1, TOX4, TMEM106B, RAB2B, NCOA5, FRA10AC1,
CCNL1, TMEM186, SMARCAL1, PMM2, TTLL4, RPL37, KDM1A, ALKBH3, SCAND1, L1CAM, UBE2Q1, MRTFB, COMMD1, TMEM169, PECR, CEP295, CELSR3, C6orf89, RALGAPA1, WDR35, TBL3, POLE4, SLC60A2, ANKRD36, NEURL2,
HECTD1, GORASP2, EPRS1, CTSA, GLRA1, AARS2, SNX17, EIF2B4, RNF43, ESCO1, RMDN2, NAGK, MBIP, MPHOSPH6, FANCL, CCT4, C19orf53, PLEKHM3, ZC3H15, VPS29, ROMO1, RAD9B, NUP153, NFS1, KIF16B,
GTF2H2, SF3B5, NUP54, FRG1, RFC1, EIF2S2, DTWD2, BIRC2, ZKSCAN8, EIF2D, EDEM2, DHRS4, POLR1H, GINS1, RBKS, LOC389831, IFNAR1, CDC73, BABAM2, ZNF184, KIAA1586, KDM3A, PRKAR1A, MRPL38, HEXA,
PEX39, VPS52, SIK2, SAR1B, RPS18, NDC80, METTL4, HBQ1, TBC1D32, MRPL53, TRIP4, SLC30A6, KDM8, GINS3, TINF2, CRBN, SLC9B1, RPL5, H4C15, H4C14, USP42, MIA2, TRMO, COPS8, MRPS5,
SLC35B3, MYH7B, GSS, GDAP1, PKIB, RNF141, ORC4, NSFL1C, MEIS1, MBD5, DR1, ITPR1, TRMT61B, TRIM37, RDH14, PLS1, STX18, SNX5, RPS6, MGME1, TRAF6, SSBP1, SLC36A1, RAG1, VPS33A,
RBM12, CPNE1, PSMD7, ALG1, XPO5, TACO1, POLH, NDUFS7, ATP5F1E, ASNSD1, ASDURF, MRPL27, EME1, SRSF6, SLC35F5, SLC25A51, RABL2B, PGRMC2, MRPS23, EAPP, SOS1, RARS1, DUS2, DDX28, CCDC66,
SAYSD1, RPS15A, DHX8, SRSF1, IKZF3, USP40, PPP1CB, MRPL45, DYNLRB2, URGCP, UBE2D4, THUMPD2, SPEF2, DNTTIP2, DMAP1, COPS7A, ABCF1, FIGNL1, C16orf46, ZNF26, IFT70A, TBC1D13, STAT1, STAG1, SCAF11,
PHOSPHO2, LCA5, CFAP210, UBOX5, PKIG, NDUFA10, FASTKD5, DCTN1, CYCS, ACYP2, STK17A, AGPS, TTC14, PNPT1, KLHL7, IMPA1, WDHD1, VPS16, SOCS4, PCED1A, KCTD18, EIF2B3, TTPAL, SSNA1, RANBP2,
POLR1B, GOSR1, GALK2, CCDC83, ANAPC2, TM9SF1, PDAP1, NCOA3, FZD5, ZNG1B, BUD31, ZSCAN30, CERS6, ATIC, NFATC4, MRPL40, HIRA, ERLEC1, ASB3, SEC62, FDXACB1, DDX46, CFAP68, AFTPH, TOP3B,
TMEM208, SUPT7L, STAT3, SLC4A1AP, RIOK1, FBXL9P, FASTKD1, CPPED1, CAGE1, ABCA3, TANK, ERCC4, BMS1, ANKEF1, THAP6, NAT10, HM13, GTF2H2C, DYNC2I1, RAD50, PMS1, ORMDL1, LTV1, WASHC2C, TGIF2,
RNF130, PRKRA, PJVK, DHDDS, ANAPC11, ALYREF, NTSR2, MITD1, TDG, STAMBP, PUM2, ADAM17, UBR2, TUBGCP3, TRMT11, TMEM182, SRFBP1, SLC67A2, H4C3, UBR4, TTC32, TOMM22, NPHP1, NGDN, ENOSF1,
ATP5MC2, SRSF5, SNRPD1, MED4, IDH3B, ZNF248, ZNF2, THUMPD3, PSMC4, LRRC37A3, HIBCH, UBE2D3, OPA1, CLEC16A, CISD2, SCNN1G, LOC112694756, CCDC59, XRN2, TMEM14B, NUDT3, MKS1, HSD3B7, ZNF451, VAMP4,
TIPIN, TATDN3, PRPF6, PRICKLE4, OSGEPL1, NSL1, FRS3, DCAF10, ZMYM6, NBN, NABP1, EBAG9, E2F6, C10orf88, ATF2, AHI1, TTC23L, NUCLEOLIN, MTHFD2L, MRNIP, MDP1, DPY19L4, CWC25, ATAD2B, ASXL1,
SRSF2, SLCO4C1, NUBP1, NOC3L, MSANTD2, MFSD11, ZNFX1, THUMPD1, RPS3A, PFDN4, PDK1, H1-2, COG7, UFL1, ATR, MMAA, FBXW2, CKLF-CMTM1, CKLF, CEBPZ, TARS3, RNMT, MIMS1, CCNT2, CBX1,
ZBBX, TSPAN10, TMX1, SNAPC5, SDHAF3, PSMD12, NPLOC4, FOXN2, CEP126, ZNF76, TSEN15, TMA16, PSMA6, CEP135, AURKAIP1, ANKRD36C, UCKL1, IFT56, TEFM, ANKAR, ZGPAT, COX18, ARFRP1, SLC35A3, PIGK,
OMA1, MRPL58, KRR1, DAB1, ACTR5, TXNDC9, SNF8, RMND5A, NOP9, NOB1, EIF5B, DHRS1, TSSC4, TBC1D19, SPOP, DHX16, TUBE1, TMEM242, TAMM41, PKP4, FAM229B, FAM120B, CFAP69, CCNI, CCDC43,
AP3S2, SNX11, PSMC1, CDC5L, RLIG1, ATG5, ASF1A, TMEM14A, POLR3D, UBA52, TMEM222, TBCD, SGO2, PPM1H, MRPL39, MOCS3, FAM162A, DPM1, CLTC, CCDC88A, MIX23, CCAR2, ZNF770, STAM2, SLC24A1,
NAA20, MTRES1, MRS2, INTS14, DNAH14, ASCC1, ANAPC16, ALS2, RNF146, NADK2, L3HYPDH, KIZ, JKAMP, FBXO33, DYNC2LI1, CCDC107, ATP7B, ATG16L1, ALG11, PPP4R3B, DNAH7, CTNNB1, SPATC1L, FAM133B, DCP1B,
PPIG, PKN2, PA2G4, EXOSC6, EPM2A, ZSCAN9, ZNF165, METTL3, EEF2K, DCLRE1B, C2CD5, ARL14EP, AP4B1, TSGA10, TCAIM, EXOSC9, C2orf15, TRMT6, RMND1, MCM8, GOT2, DCPH1, SOWAHC, SEPTIN10, RPIA,
NFU1, MAP4K5, FAM3C, CSE1L, BTF3, ATL1, ARHGAP5, API5, XRRA1, SPCS2, NXF1, ITGB3BP, GSTA4, FAM76B, ERCC5, EFCAB7, CEP57, TRPC4AP, SPRYD7, GFM1, CTNNBL1, COX7C, WDR43, VPS72, VARS1,
SRSF11, RAD52, LRRC40, GPN1, EXOC2, DMTF1, DDX19B, CCDC121, ABT1, RRN3, POMP, KPNA5, ARL8B, WWOX, PBRM1, NMI, GRPEL2, GNL3, GHDC, APPBP2, ZNF706, THAP5, TCTN3, PPP1R11, MCOLN1,
MBTPS1, IMMT, HBS1L, DNAJB9, UQCC6, XRCC5, TOR1AIP1, SNRNP48, RPRD1A, RAE1, POLR3F, HDDC2, DZANK1, CAMLG, ADGRG6, ZSCAN12, WDR27, WDPCP, WASHC4, PRORP, PPP2R3C, ORC5, MDH1, IKZF5, GCA,
COG6, CNTRL, ZNG1A, C6orf120, C5, BIRC6, AQR, ACADSB, SLC25A19, SECISBP2L, MMUT, SACK1D, COPS2, CILK1, CENPQ, CDKAL1, SERINC1, RNF103, RBSN, EPS8, COX5B, ZCCHC9, TAF3, SNRNP200, ORC2,
MORN2, MAP2K7, DHX57, ADAT1, COPS7B, AMZ2, RBL1, AP5S1, ANAPC10, ALKBH2, ABCE1, ZNF593, TTC4, STEAP1, SHLD1, METTL5, LAMP1, H4C2, DDX19A, C1orf232, ATP5MC3, AHCY, TFIP11, SMIM8, SLC25A13,
OXNAD1, MARCHF8, LRRC58, HEATR3, FBXO4, DPH3, CHD8, ACBD6, WDR48, TUFM, IFT70B, TIMM17A, TFAM, SNX13, SH2B1, SCN11A, RFC5, PGAP1, NT5DC1, LINGO1, DHRS13, ALMS1, MNAT1, MAPKAPK5, ITFG2,
COMMD9, CISD1, AKAP19, C17orf75, ALG9, AGBL3, PGBD2, NDUFS3, MRPS17, MRPL55, MARS2, KBTBD4, EIF3CL, DIAPH1, DDX47, THOC1, RPL27, POLR1F, LANCL1, IARS1, HADHB, HADHA, CPS1, BTBD10, RPRM,
RIF1, MRPL17, AHCTF1, ZNF527, RAB10, NUP42, LSM2, FEM1C, FBXO34, CCT2, ZNF620, PANK2, NDUFA12, RIMOC1, ANKRD36B, ZBTB49, TRIQK, TMEM167B, SMG1, RPP30, PARK7, OXSM, NGLY1, LYAR, LSM5,
HDAC2, FLRT3, DHRS4L1, CCDC15, UQCC4, SPATA2, PRKN, PCOTH, PACRG, NAE1, MIPEP, HSPE1-MOB4, HSPE1, HSPD1, DSN1, DAD1, CCDC138, ZCCHC7, WBP2, TAF1B, SYCE3, SRP9, RRM1, PSMD9, PSMB5,
PMPCB, P4HA1, LUC7L3, KLHL12, HPD, FIP1L1, EXD1, CHP1, CFAP54, VARS2, HAUS4, DARS1, ZBTB45, PPP1R3C, MARCHF4, MAP1LC3B, GBE1, FBXO31, CTR9, TDP2, SRSF7, SEC31A, R3HCC1, PCBP2, OLA1,
NOC4L, NDUFAF6, HPS5, GTF2H1, FANCD2, ERI1, DDX51, COQ9, CIAPIN1, APMAP, ACOT13, TTI1, RPRD1B, RNF145, PYURF, PIGY, NOL10, HERC3, GPHRA, DTX2, COMMD8, C1orf53, ZNF300, RSL1D1, PPM1D,
PNPLA8, LAMTOR5, KIFC1, HOMEZ, HNRNPC, CCDC150, AVPI1, AIP, ZBTB9, SUMF2, MTHFS, DHX40, YWHAB, THNSL1, OCLN, MON2, MLKL, KIF15, KIAA1143, ICE2, ZSWIM7, TTC19, STT3B, NPPB, MRTO4,
GPN2, EMC1, CDK5RAP3, BUB1B, TMX4, SLC30A5, SAXO1, RRAGA, RPL23, MOK, LRP2BP, DUSP12, ANKRD37, SETDB2, MEMO1, LEMD2, IFNGR1, HIRIP3, GZF1, FOXJ3, CEP120, CDS2, CAB39L, ASB6, ZNF326
